# chronological lifespan: increased (part 1 of 2)

Organism: Saccharomyces cerevisiae S288C
Source: Saccharomyces Genome Database phenotype annotations

The number of days that a culture remains viable in stationary phase.

Genes whose perturbation gives this phenotype (727):
- AAC1: null, systematic mutation set PMID:29575540
- AAG1: null, homozygous diploid, large-scale survey PMID:21447998; null, homozygous diploid, higher CLS in the null mutant relative to wt; similar results in a CEN.PK haploid null mutant PMID:38713053
- AAH1: null, systematic mutation set, weaker CLS extension in non-restricted (2%) glucose living 3 days longer than wt PMID:20421943; null, systematic mutation set PMID:29575540
- AAT1: overexpression, classical genetics, increased survival time in stationary phase PMID:18381895
- ACB1: null, homozygous diploid, increased longevity relative to wt PMID:36510662
- ACH1 (acetyl-CoA hydrolase): null, systematic mutation set PMID:29575540
- ACO2: null, large-scale survey, one of the top 30 long-lived strains lacking a single nuclear-encoded mitochondrial gene; CLS of 46  PMID:37086368
- ADE1: null, systematic mutation set, extended CLS in non-restricted (2%) glucose with >3 days difference compared to wt PMID:20421943
- ADE12: null, systematic mutation set, extended CLS in non-restricted (2%) glucose with >3 days difference compared to wt PMID:20421943
- ADE2: null, systematic mutation set, extended CLS in non-restricted (2%) glucose with >3 days difference compared to wt; long CLS is supp PMID:20421943
- ADE3: null, systematic mutation set, extended CLS in non-restricted (2%) glucose with >3 days difference compared to wt; long CLS is supp PMID:20421943
- ADE4: null, systematic mutation set, extended CLS in non-restricted (2%) glucose with >3 days difference compared to wt; long CLS is supp PMID:20421943
- ADE57: null, systematic mutation set, extended CLS in non-restricted (2%) glucose with >3 days difference compared to wt PMID:20421943
- ADE6: null, systematic mutation set, extended CLS in non-restricted (2%) glucose with >3 days difference compared to wt PMID:20421943
- ADH1 (alcohol dehydrogenase ADH1): overexpression, classical genetics PMID:17975074; overexpression, homozygous diploid, dose-dependent increase in CLS based on the level of overexpression PMID:36805847
- ADH2: null, classical genetics PMID:24153335
- AFG1: null, large-scale survey, one of the top 30 long-lived strains lacking a single nuclear-encoded mitochondrial gene; CLS of 44  PMID:37086368
- AGC1: null, systematic mutation set PMID:29575540
- AGP1: null, homozygous diploid PMID:16418483
- AHC1 (Ahc1p): null, competitive growth PMID:24586198
- AHC2: null, competitive growth PMID:24586198
- AIF1: null, classical genetics, delayed onset of age-induced cell death PMID:15381687
- AIM14: null, competitive growth PMID:24586198
- AIM20: null, competitive growth PMID:24586198
- AIM39: null, systematic mutation set PMID:29575540
- ALD4: null, systematic mutation set PMID:20883526
- ALD6: null, classical genetics PMID:24586198; null, competitive growth PMID:24586198; null, systematic mutation set PMID:29575540
- ALG3: null, competitive growth PMID:24586198
- ALG5: null, systematic mutation set PMID:20883526
- AMD1: null, systematic mutation set, extended CLS in non-restricted (2%) glucose with >3 days difference compared to wt PMID:20421943
- APM4: null, systematic mutation set PMID:29575540
- APS3: null, systematic mutation set PMID:29575540
- APT1: null, systematic mutation set, extended CLS in non-restricted (2%) glucose with >3 days difference compared to wt PMID:20421943
- AQR1: null, competitive growth PMID:24586198
- ARG56: null, large-scale survey, one of the top 30 long-lived strains lacking a single nuclear-encoded mitochondrial gene; CLS of 50  PMID:37086368
- ARP6: null, competitive growth PMID:24586198
- ARV1: null, systematic mutation set PMID:29575540
- ARX1: null, competitive growth PMID:24586198
- ASH1: null, systematic mutation set PMID:29575540
- ATG41: null, homozygous diploid, large-scale survey PMID:21447998
- ATG5: null, large-scale survey, one of the top 30 long-lived strains lacking a single nuclear-encoded mitochondrial gene; CLS of 50  PMID:37086368
- ATG7: null, classical genetics, low nitrogen PMID:22738658; null, classical genetics, standard winemaking conditions PMID:22738658
- ATH1: null, classical genetics, calorie restriction (YP medium with 0.2% glucose) PMID:22783207
- ATP1 (F1F0 ATP synthase subunit alpha): gain of function, classical genetics, increased CLS in p+ strain PMID:17492370
- ATP10: null, systematic mutation set PMID:29575540
- ATP14: null, systematic mutation set PMID:29575540
- ATP3: gain of function, classical genetics, increased CLS in p+ strain PMID:17492370
- ATP4: null, systematic mutation set PMID:29575540
- BAS1: null, systematic mutation set, extended CLS in non-restricted (2%) glucose with >3 days difference compared to wt PMID:20421943; null, systematic mutation set PMID:29575540
- BDF2: null, competitive growth PMID:24586198
- BGL2: null, competitive growth PMID:24586198
- BIM1: null, homozygous diploid, large-scale survey PMID:21447998
- BIR1: overexpression, classical genetics PMID:16608876
- BMH1: null, classical genetics PMID:19805817; overexpression, classical genetics PMID:19805817; null, competitive growth PMID:24586198
- BMH2: overexpression, classical genetics PMID:19805817
- BNA2: null, systematic mutation set, extended CLS in non-restricted (2%) glucose with >3 days difference compared to wt PMID:20421943
- BNA6 (nicotinate-nucleotide diphosphorylase (carboxylating)): null, systematic mutation set PMID:29575540
- BOI2: null, systematic mutation set PMID:29575540
- BRE1: null, classical genetics, SDC with 2% glucose, CLS is extended relative to wt in glucose-containing media PMID:37796660
- BRE2: null, systematic mutation set PMID:29575540
- BRO1: null, homozygous diploid, large-scale survey PMID:21447998
- BRP1: null, competitive growth PMID:24586198
- BUD14: null, systematic mutation set PMID:29575540
- BUD9: null, competitive growth PMID:24586198
- BUL2: null, competitive growth PMID:24586198
- CAN1: null, systematic mutation set PMID:29575540
- CAT5: null, large-scale survey, one of the top 30 long-lived strains lacking a single nuclear-encoded mitochondrial gene; CLS of 46  PMID:37086368
- CBP4: null, homozygous diploid, large-scale survey PMID:21447998
- CBS1: null, systematic mutation set PMID:29575540
- CBT1: null, systematic mutation set PMID:29575540
- CCC2: null, systematic mutation set PMID:29575540
- CCP1 (cytochrome-c peroxidase): null, systematic mutation set PMID:24382195
- CCR4: null, homozygous diploid, large-scale survey PMID:21447998
- CCW12: null, homozygous diploid, large-scale survey PMID:21447998; null, competitive growth PMID:24586198
- CDC10: null, homozygous diploid, large-scale survey PMID:21447998
- CGR1: null, competitive growth PMID:24586198
- CHD1: null, competitive growth PMID:24586198
- CKA1: null, systematic mutation set PMID:29575540; null, classical genetics PMID:29938647
- CLG1: null, systematic mutation set PMID:29575540
- CLN3: null, competitive growth PMID:24586198
- CMC1: null, systematic mutation set PMID:29575540
- CMG1: null, systematic mutation set PMID:29575540
- CMS1: null, competitive growth PMID:24586198
- COG1: null, homozygous diploid, large-scale survey PMID:21447998
- COG6: null, systematic mutation set PMID:29575540
- COG8: null, systematic mutation set PMID:29575540
- COQ2: null, systematic mutation set PMID:29575540
- COS10: null, systematic mutation set PMID:29575540
- COX10: null, systematic mutation set PMID:29575540
- COX11: null, systematic mutation set PMID:29575540
- CPR6: null, homozygous diploid, large-scale survey PMID:21447998
- CRD1: null, systematic mutation set PMID:29575540
- CRR1: null, competitive growth PMID:24586198
- CSM2: null, competitive growth PMID:24586198
- CSR2: null, classical genetics, chronological lifespan is 106 days relative to 55 days for wild type PMID:16336970
- CTA1: null, classical genetics PMID:20696905; null, classical genetics PMID:21076178
- CTF8 (Ctf8p): null, homozygous diploid, large-scale survey PMID:21447998
- CTT1: null, classical genetics PMID:20696905; null, classical genetics PMID:21076178
- CUE1 (Cue1p): null, systematic mutation set PMID:29575540
- CUP9: null, competitive growth PMID:24586198
- CWP1: null, systematic mutation set PMID:29575540
- CWP2: null, systematic mutation set PMID:29575540
- CYB5: null, competitive growth PMID:24586198
- CYR1: unspecified, classical genetics, 90% increase in mean lifespan PMID:11292860
- CYS4: null, systematic mutation set PMID:20883526
- DAL81: null, systematic mutation set PMID:29575540
- DAT1: null, systematic mutation set PMID:29575540
- DBP1: null, competitive growth PMID:24586198
- DBP3: null, competitive growth PMID:24586198
- DBR1: null, competitive growth PMID:24586198
- DCW1: null, systematic mutation set, extended CLS in non-restricted (2%) glucose with >3 days difference compared to wt PMID:20421943
- DDE1: null, competitive growth PMID:24586198
- DDI1: null, competitive growth PMID:24586198
- DET1: null, competitive growth PMID:24586198
- DFG16: null, competitive growth PMID:24586198; null, systematic mutation set PMID:29575540
- DIE2: null, systematic mutation set PMID:20883526
- DIG2: null, competitive growth PMID:24586198
- DLT1: null, systematic mutation set PMID:29575540
- DMO1: null, large-scale survey, one of the top 30 long-lived strains lacking a single nuclear-encoded mitochondrial gene; CLS of 48  PMID:37086368
- DNF1: null, systematic mutation set PMID:20883526
- DRS2: null, competitive growth PMID:24586198
- DSC3: null, systematic mutation set PMID:29575540
- DSE2: null, systematic mutation set PMID:29575540
- DUG1: null, competitive growth PMID:24586198
- DUG3: null, competitive growth PMID:24586198
- EAT1: null, systematic mutation set PMID:29575540
- ECI1: null, competitive growth PMID:24586198
- ECL1: overexpression, classical genetics PMID:19966476
- ECM22: null, competitive growth PMID:24586198
- EDC2: null, competitive growth PMID:24586198
- EFM1 (protein-lysine N-methyltransferase): null, systematic mutation set PMID:29575540
- EGD2: null, heterozygous diploid PMID:27346163
- ELF1 (Elf1p): null, systematic mutation set PMID:29575540
- ELP3: null, classical genetics, survival increased during early aging (day 5-15); prosurvival effect reduced by addition of sperimid PMID:19801973
- EMC1: null, large-scale survey, one of the top 30 long-lived strains lacking a single nuclear-encoded mitochondrial gene; CLS of 46  PMID:37086368
- EMI1: null, systematic mutation set, extended CLS in non-restricted (2%) glucose with >3 days difference compared to wt PMID:20421943
- EMP47: null, competitive growth PMID:24586198
- ENT2: null, competitive growth PMID:24586198
- ENV11: null, competitive growth PMID:24586198
- ENV7: null, competitive growth PMID:24586198
- ENV9: null, competitive growth PMID:24586198
- EPT1: null, competitive growth PMID:24586198
- ERC1: null, competitive growth PMID:24586198
- ERG5: null, homozygous diploid, large-scale survey PMID:21447998; null, competitive growth PMID:24586198; null, systematic mutation set PMID:29575540
- ERG6: null, competitive growth PMID:24586198
- ERP5: null, systematic mutation set PMID:29575540
- ERV2: null, systematic mutation set, extended CLS in non-restricted (2%) glucose with >3 days difference compared to wt PMID:20421943
- EXO5: null, systematic mutation set PMID:29575540
- FAR11 (Far11p): null, competitive growth PMID:24586198
- FAR7: null, competitive growth PMID:24586198
- FBP26: null, systematic mutation set PMID:29575540
- FCY1: null, systematic mutation set, weaker CLS extension in non-restricted (2%) glucose living 3 days longer than wt PMID:20421943
- FCY2: null, systematic mutation set, extended CLS in non-restricted (2%) glucose with >3 days difference compared to wt PMID:20421943
- FCY21: null, systematic mutation set, extended CLS in non-restricted (2%) glucose with >3 days difference compared to wt PMID:20421943
- FIS1: null, competitive growth PMID:24586198
- FKH1: overexpression, classical genetics PMID:22438832
- FKH2: overexpression, classical genetics PMID:22438832
- FLC2: null, systematic mutation set PMID:29575540
- FMP27: null, large-scale survey, one of the top 30 long-lived strains lacking a single nuclear-encoded mitochondrial gene; CLS of 43  PMID:37086368
- FMP30: null, large-scale survey, one of the top 30 long-lived strains lacking a single nuclear-encoded mitochondrial gene; CLS of 47  PMID:37086368
- FMP41: null, homozygous diploid, large-scale survey PMID:21447998; null, large-scale survey, one of the top 30 long-lived strains lacking a single nuclear-encoded mitochondrial gene; CLS of 49  PMID:37086368
- FMP42: null, competitive growth PMID:24586198
- FOB1: null, systematic mutation set, extended CLS in non-restricted (2%) glucose with >3 days difference compared to wt PMID:20421943
- FPK1: null, competitive growth PMID:24586198
- FPR4: null, competitive growth PMID:24586198
- FRE6: null, competitive growth PMID:24586198
- FUB1: null, systematic mutation set PMID:29575540
- FUS3: null, classical genetics, SD + 0.5% glucose PMID:29273704
- FYV1: null, competitive growth PMID:24586198
- FZO1: null, large-scale survey, one of the top 30 long-lived strains lacking a single nuclear-encoded mitochondrial gene; CLS of 45  PMID:37086368
- GAL7: null, systematic mutation set PMID:29575540
- GCN2 (serine/threonine-protein kinase GCN2): null, systematic mutation set PMID:29575540
- GCN5 (histone acetyltransferase GCN5): null, classical genetics, low nitrogen PMID:22738658; null, classical genetics, standard winemaking conditions PMID:22738658; overexpression, classical genetics PMID:23282100
- GCR2: null, competitive growth PMID:24586198
- GDH1: null, competitive growth PMID:24586198
- GDH2: null, systematic mutation set PMID:29575540
- GEP4: null, systematic mutation set PMID:29575540
- GFD1: null, competitive growth PMID:24586198
- GID7 (glucose-induced degradation complex subunit GID7): null, competitive growth PMID:24586198
- GIP2: null, systematic mutation set PMID:29575540
- GIS3: null, competitive growth PMID:24586198
- GLN3: null, homozygous diploid PMID:16418483; null, systematic mutation set, extended CLS in non-restricted (2%) glucose with >3 days difference compared to wt PMID:20421943
- GLO1: null, systematic mutation set PMID:29575540
- GOS1: null, homozygous diploid, large-scale survey PMID:21447998
- GOT1: null, competitive growth PMID:24586198
- GPA1: null, homozygous diploid, large-scale survey PMID:21447998
- GPB1: null, competitive growth PMID:24586198; null, systematic mutation set PMID:29575540
- GPD1: overexpression, classical genetics, stationary phase PMID:31936501
- GPR1: null, homozygous diploid, large-scale survey PMID:21447998
- GRE3: null, classical genetics PMID:24153335
- GRS1: null, systematic mutation set PMID:29575540
- GRX2: null, systematic mutation set PMID:29575540
- GRX7: null, competitive growth PMID:24586198
- GYP7: null, homozygous diploid, large-scale survey PMID:21447998
- HAL5: null, systematic mutation set PMID:29575540
- HAP4: overexpression, classical genetics, stationary | Htt103Q, overexpression provide a CLS extension to a strain expressing 103Q (exon1 of huntingtin protein cont PMID:28357370
- HDA1: null, classical genetics, slight increase relative to wildtype; spermidine does not impact survival PMID:19801973; null, classical genetics, extends CLS relative to wt PMID:33790287
- HFA1: null, competitive growth PMID:24586198; null, systematic mutation set PMID:29575540
- HFM1: null, homozygous diploid, large-scale survey PMID:21447998
- HHF2: null, systematic mutation set PMID:29575540
- HHO1 (histone H1): null, classical genetics PMID:30025887
- HIR3: null, homozygous diploid, large-scale survey PMID:21447998
- HMG1: null, competitive growth PMID:24586198
- HMT1: null, systematic mutation set PMID:20883526
- HMX1: null, systematic mutation set PMID:29575540
- HNM1 (Hnm1p): null, systematic mutation set, extended CLS in non-restricted (2%) glucose with >3 days difference compared to wt PMID:20421943
- HOG1: null, competitive growth PMID:24586198; null, classical genetics, SD + 0.5% glucose PMID:29273704
- HOM6: null, homozygous diploid, large-scale survey PMID:21447998
- HPT1: null, systematic mutation set, weaker CLS extension in non-restricted (2%) glucose living 3 days longer than wt PMID:20421943
- HRD3: null, systematic mutation set PMID:29575540
- HSE1: null, systematic mutation set, weaker CLS extension in non-restricted (2%) glucose living 3 days longer than wt PMID:20421943
- HST2: null, classical genetics, low nitrogen PMID:22738658; null, classical genetics, standard winemaking conditions PMID:22738658
- HST3 (NAD-dependent histone deacetylase HST3): null, classical genetics, standard laboratory conditions PMID:22738658; null, classical genetics, standard winemaking conditions PMID:22738658
- HST4: null, classical genetics, standard laboratory conditions PMID:22738658
- HSX1: null, homozygous diploid PMID:22021441
- HTZ1: null, competitive growth PMID:24586198
- HXK2: null, systematic mutation set, extended CLS in non-restricted (2%) glucose with >3 days difference compared to wt PMID:20421943
- IAT4: null, systematic mutation set PMID:29575540
- IBA57: null, systematic mutation set PMID:20883526
- ICP55: null, classical genetics, chronological lifespan increased 40% to 7 da, compared to 5 da for wild-type PMID:24116217; null, competitive growth PMID:24586198
- ICS2: null, competitive growth PMID:24586198
- IDH2: null, large-scale survey, one of the top 30 long-lived strains lacking a single nuclear-encoded mitochondrial gene; CLS of 47  PMID:37086368
- IDP1: null, systematic mutation set, extended CLS in non-restricted (2%) glucose with >3 days difference compared to wt PMID:20421943
- IKI3: null, classical genetics, survival increased during early aging (day 5-15); prosurvival effect reduced by addition of sperimid PMID:19801973
- IME2: null, systematic mutation set PMID:29575540
- IMO32: null, large-scale survey, one of the top 30 long-lived strains lacking a single nuclear-encoded mitochondrial gene; CLS of 48  PMID:37086368
- INA17: null, homozygous diploid, large-scale survey PMID:21447998
- INA22: null, systematic mutation set PMID:29575540
- INP51: null, classical genetics, glycerol-containing media (2%), median (maximal) lifespan increased from 5 days (14 days) in wt to 9 days (18 days) in the null PMID:31273644
- INP53 (phosphatidylinositol-3-/phosphoinositide 5-phosphatase INP53): null, competitive growth PMID:24586198
- IRC14: null, competitive growth PMID:24586198
- IRC22: null, competitive growth PMID:24586198
- IRC7: null, systematic mutation set PMID:29575540
- ISC1: null, large-scale survey, one of the top 30 long-lived strains lacking a single nuclear-encoded mitochondrial gene; CLS of 43  PMID:37086368
- ISC10: null, systematic mutation set PMID:29575540
- ISM1: null, systematic mutation set PMID:29575540
- ISW1: null, systematic mutation set, weaker CLS extension in non-restricted (2%) glucose living 3 days longer than wt PMID:20421943
- ITC1: null, competitive growth PMID:24586198
- IXR1: null, systematic mutation set PMID:29575540
- IZH4: null, systematic mutation set PMID:29575540
- JID1: null, systematic mutation set PMID:29575540
- KDX1: null, systematic mutation set PMID:29575540
- KHA1: null, competitive growth PMID:24586198
- KIP1 (Kip1p): null, competitive growth PMID:24586198
- KRE1: null, systematic mutation set PMID:29575540
- KRE2: null, competitive growth PMID:24586198
- KSS1: null, classical genetics, SD + 0.5% glucose PMID:29273704
- KTR7: null, systematic mutation set PMID:29575540
- LAT1: overexpression, classical genetics, mitochondria are less fragmented than in wild-type cells of the same age PMID:17200108
- LCB1: repressible, classical genetics PMID:22319457
- LCB2: repressible, classical genetics PMID:22319457
- LCL1: null, systematic mutation set, extended CLS in non-restricted (2%) glucose with >3 days difference compared to wt PMID:20421943
- LCL2: null, systematic mutation set, extended CLS in non-restricted (2%) glucose with >3 days difference compared to wt PMID:20421943
- LCL3: null, systematic mutation set, weaker CLS extension in non-restricted (2%) glucose living 3 days longer than wt PMID:20421943
- LEM3 (Lem3p): null, systematic mutation set PMID:29575540
- LEU3: null, classical genetics PMID:19302372; null, classical genetics PMID:24586198; null, competitive growth PMID:24586198
- LGE1: null, systematic mutation set PMID:29575540
- LHS1: null, heterozygous diploid PMID:27346163
- LIH1: null, competitive growth PMID:24586198
- LOC1: null, homozygous diploid PMID:22021441
- LPD1: overexpression, classical genetics PMID:17200108
- LPP1: null, competitive growth PMID:24586198
- LRP1: null, competitive growth PMID:24586198
- LSB6: null, systematic mutation set PMID:20883526
- LSC1: null, systematic mutation set PMID:29575540
- LSC2 (succinate--CoA ligase (GDP-forming) subunit beta): null, systematic mutation set PMID:29575540
- LSM12: null, competitive growth PMID:24586198
- LSM7: null, competitive growth PMID:24586198
- LST4: null, competitive growth PMID:24586198
- LYS12: null, homozygous diploid PMID:16418483
- MAC1: null, competitive growth PMID:24586198
- MAD2: null, systematic mutation set PMID:20883526
- MAK3: null, systematic mutation set PMID:29575540
- MAK31: null, systematic mutation set PMID:29575540
- MAK32: null, systematic mutation set PMID:29575540
- MBA1: null, systematic mutation set, extended CLS in non-restricted (2%) glucose with >3 days difference compared to wt PMID:20421943
- MBR1: null, systematic mutation set PMID:29575540
- MCA1: null, classical genetics PMID:16170310
- MCX1 (Mcx1p): null, competitive growth PMID:24586198
- MDH1: overexpression, classical genetics, increased survival time in stationary phase PMID:18381895
- MDM1: null, classical genetics, significant extension of CLS compared to wt cells, indicative of enhanced survival under prolonged n PMID:42202073
- MDM12: null, large-scale survey, one of the top 30 long-lived strains lacking a single nuclear-encoded mitochondrial gene; CLS of 49  PMID:37086368
- MDM30: null, homozygous diploid, large-scale survey PMID:21447998; null, large-scale survey, one of the top 30 long-lived strains lacking a single nuclear-encoded mitochondrial gene; CLS of 51  PMID:37086368
- MDM32 (Mdm32p): null, systematic mutation set PMID:29575540
- MDM35: null, systematic mutation set PMID:29575540
- MDM36: null, large-scale survey, one of the top 30 long-lived strains lacking a single nuclear-encoded mitochondrial gene; CLS of 43  PMID:37086368
- MEC3: null, systematic mutation set PMID:29575540
- MED1: null, competitive growth PMID:24586198
- MEH1: null, systematic mutation set PMID:29575540
- MEP2: null, homozygous diploid PMID:16418483
- MEP3: null, homozygous diploid PMID:16418483
- MET1: null, systematic mutation set PMID:29575540
- MET10: null, classical genetics PMID:32821821
- MET12: null, systematic mutation set PMID:29575540
- MET14: null, classical genetics PMID:32821821
- MET16 (phosphoadenylyl-sulfate reductase (thioredoxin)): null, classical genetics PMID:32821821
- MET17 (bifunctional cysteine synthase/O-acetylhomoserine aminocarboxypropyltransferase MET17): null, classical genetics PMID:32821821
- MET22: null, competitive growth PMID:24586198
- MET3: null, classical genetics PMID:32821821
- MET5: null, classical genetics PMID:32821821
- MET6: null, classical genetics PMID:32821821
- MET7: null, classical genetics PMID:32821821
- MFT1: null, competitive growth PMID:24586198
- MGL2: null, systematic mutation set PMID:29575540
- MHP1: null, systematic mutation set PMID:29575540
- MIC26: null, large-scale survey, one of the top 30 long-lived strains lacking a single nuclear-encoded mitochondrial gene; CLS of 58  PMID:37086368
- MIG1: null, competitive growth PMID:24586198; null, systematic mutation set PMID:29575540
- MIL1: null, competitive growth PMID:24586198
- MIP1: null, systematic mutation set PMID:29575540
- MIR1: null, homozygous diploid, large-scale survey PMID:21447998
- MIX17: null, large-scale survey, one of the top 30 long-lived strains lacking a single nuclear-encoded mitochondrial gene; CLS of 55  PMID:37086368
- MKT1: null, systematic mutation set PMID:29575540
- MNN4: null, systematic mutation set PMID:29575540
- MNT4: null, competitive growth PMID:24586198
- MOT2 (CCR4-NOT core ubiquitin-protein ligase subunit MOT2): null, homozygous diploid, large-scale survey PMID:21447998
- MPH1: null, systematic mutation set PMID:29575540
- MPM1: null, competitive growth PMID:24586198
- MRP49: null, systematic mutation set PMID:29575540
- MRPL16: null, systematic mutation set PMID:29575540
- MRPL37: null, systematic mutation set PMID:29575540
- MRPL38: null, systematic mutation set PMID:29575540
- MRPL4: null, systematic mutation set PMID:29575540
- MRPS12: null, systematic mutation set PMID:29575540
- MRS2: null, systematic mutation set PMID:29575540
- MRX15: null, systematic mutation set PMID:29575540
- MRX20: null, large-scale survey, one of the top 30 long-lived strains lacking a single nuclear-encoded mitochondrial gene; CLS of 45  PMID:37086368
- MSD1: null, systematic mutation set PMID:29575540
- MSG5: null, homozygous diploid, large-scale survey PMID:21447998
- MSM1: null, systematic mutation set PMID:29575540
- MSN4: null, competitive growth PMID:24586198
- MSP1: null, competitive growth PMID:24586198
- MSS116: null, systematic mutation set PMID:29575540
- MSS2: null, systematic mutation set PMID:29575540
- MST1 (threonine--tRNA ligase MST1): null, systematic mutation set PMID:29575540
- MTC2: null, systematic mutation set PMID:29575540
- MTC5: null, competitive growth PMID:24586198
- MTD1: null, systematic mutation set, weaker CLS extension in non-restricted (2%) glucose living 3 days longer than wt PMID:20421943
- MTF2: null, systematic mutation set PMID:29575540
- MTO1: null, homozygous diploid, large-scale survey PMID:21447998
- MUD2: null, competitive growth PMID:24586198
- MXR2: null, systematic mutation set PMID:29575540
- NAM8: null, competitive growth PMID:24586198
- NAP1: null, systematic mutation set PMID:29575540
- NCS6: null, competitive growth PMID:24586198
- NDE2: overexpression, classical genetics, stationary phase PMID:31936501
- NEW1: null, competitive growth PMID:24586198
- NGL1: null, homozygous diploid, large-scale survey PMID:21447998
- NIT1: null, competitive growth PMID:24586198
- NMA1: null, systematic mutation set PMID:29575540
- NMA111: null, classical genetics PMID:16608876
- NMD4: null, systematic mutation set PMID:29575540
- NNR1: null, large-scale survey, one of the top 30 long-lived strains lacking a single nuclear-encoded mitochondrial gene; CLS of 44  PMID:37086368
- NOP12: null, competitive growth PMID:24586198

Child terms with annotated genes: chronological lifespan: increased (gamma-aminobutyric acid) (7); chronological lifespan: increased (glutamine) (6); chronological lifespan: increased (astaxanthin) (5); chronological lifespan: increased (spermidine) (3); chronological lifespan: increased (menadione) (1); chronological lifespan: increased (tunicamycin) (1); chronological lifespan: increased (glycerol) (1); chronological lifespan: increased (ginsenoside Rg1) (1)
